PMC4540569-pone.0135491.s001.xls-Table B-JNK MAPK8
Homo sapiens, Enrichr library Rummagene kinases

Study: PMC4540569
Set type: gene sets mined from supplementary tables of open-access papers
Resource: https://rummagene.com/

Genes (227):
AR, DVL2, CCNE1, WASF1, RAP1GAP, HDAC9, ATF2, FYN, CDX1, INPP5J, MEF2A, GAB2, PPARG, PXN, TBP, IRS1, FZD2, PTEN, MAP4K1, SPEN, PRKDC, IGF1R, MAP2, DFFA, NLK,
RALA, ASAH1, SRC, MET, RPS6KA3, PRKAR1A, FGR, SMAD3, CAMK2B, TNFRSF25, SMAD2, HOXA9, GATA1, RAD50, GAB1, SHC1, RET, ROCK2, FBXW7, BRCA1, MST1R, TCF4, FANCD2, AKT1, SH3KBP1,
PRKCG, BCL2, PPARGC1A, HIPK2, CISH, TNFRSF10A, CAMK2G, GNAQ, MAPK1, CSNK1E, PTPN11, NCK1, SMO, EGFR, MEF2C, CDK6, APC, BCR, CXCL12, MINK1, KITLG, TNFRSF1A, ATM, MAPKAPK3, PRKD1,
NTRK2, PKN2, MAPK11, CCND1, BMPR2, MAP3K13, ABL1, TNFRSF10D, LYN, MAPK8, RALGDS, LEF1, GATA4, INSR, CDK4, INPPL1, CSNK1A1, PAX5, MAP4K3, TP73, BRCA2, CSK, IRAK1, MAP2K7, SMAD4,
MYOD1, KIT, CDC25A, PAK1, CXCR4, PSEN2, CTNNB1, CDK2, ATR, GNAS, TYK2, FLT3, BMPR1A, TGFBR2, MAP3K9, PTK6, EEF2K, ZAP70, PRRT2, TEC, CHUK, TERT, VDR, PLAGL1, TNFRSF10C,
MAP2K5, DAXX, RB1, TPTEP2-CSNK1E, STAT1, TCF7, ITGA1, ROCK1, MYT1, TRAF2, FANCF, APP, MAP2K4, SPTAN1, PSEN1, TRAF6, NTRK1, SYK, TGFB3, STK36, PSMD4, CDH1, GLI1, TNFSF12-TNFSF13, XIAP,
ESR1, ID3, BIRC8, AXIN1, PDGFRA, MAP2K1, CD44, JAK1, CASP8, LIMK1, PLCE1, SOCS1, NCOA2, ARHGAP1, MAP3K1, RAC1, RPS6KA4, TNK2, SUFU, CCND2, TGFBR1, ERBB2, GRM7, EPHA4, PTK2B,
PAX2, LRRC7, BUB1B-PAK6, TNFRSF10B, MAPK7, CAD, ARHGEF12, MKNK2, SFN, PTCH1, MUSK, TNFSF10, TAB1, MTOR, MRE11, ARHGAP32, PRKCA, SKP1, FANCG, GAB4, SMAD6, MAP3K4, ITGA9, MAP3K3, CEBPA,
NUP214, DRD2, ITGB1, MAPK9, STAT3, TNFSF12, CD36, JAK2, TNF, ROR2, RAF1, CAMK1, PAK6, JAK3, CAMK2A, IKBKB, LCK, PTK2, CASP3, CREB1, TIAM1, HCK, PRKCI, FANCA, HAT1,
FAS, BTK
